Relations of Homo sapiens CIRBP in MSigDB transcription factor motif sets, through Pathway Commons

CIRBP has its expression controlled by AHR; ATF4; GTF3A; JUN; MAFG; NFE2L1; NRF1; RORA; SP1.